Gene list: regulation of GTPase activity (GO:0043087)
Species: Saccharomyces cerevisiae
Database: YeastEnrichr library GO Biological Process 2018
Set type: genes annotated to a Gene Ontology biological process

Genes (25):
- IML1 (GTPase-activating protein IML1)
- SEC13 (GTPase-activating protein SEC13)
- BAG7 (GTPase-activating protein BAG7)
- LST7 (Lst7p)
- ROY1 (Roy1p)
- SED4 (GTPase-activating protein SED4)
- BEM3 (GTPase-activating protein BEM3)
- IRA2 (Ras GTPase activating protein IRA2)
- SAC7 (GTPase-activating protein SAC7)
- LRG1 (GTPase-activating protein LRG1)
- MON1 (guanine nucleotide exchange factor MON1)
- MSB3 (Rab GTPase-activating protein MSB3)
- RGA2 (GTPase-activating protein RGA2)
- LST4 (Lst4p)
- CDC5 (polo kinase CDC5)
- IRA1 (GTPase-activating protein IRA1)
- TRS120 (TRAPPII-specific subunit TRS120)
- BUD3 (Bud3p)
- CCZ1 (Ccz1p)
- BEM4 (Bem4p)
- RGA1 (GTPase-activating protein RGA1)
- TRS130 (transport protein particle complex II subunit TRS130)
- RGD1 (GTPase-activating protein RGD1)
- GTR2 (Gtr2p)
- BEM2 (GTPase-activating protein BEM2)
